regulation of low-density lipoprotein particle receptor catabolic process
Canis lupus familiaris, Gene Ontology annotations

Any process that modulates the frequency, rate or extent of the chemical reactions and pathways resulting in the breakdown of low-density lipoprotein particle receptors.

Identifier: GO:0032803
Synonyms: regulation of LDLr catabolic process; regulation of LDLr catabolism; regulation of low-density lipoprotein receptor breakdown; regulation of low-density lipoprotein receptor catabolic process; regulation of low-density lipoprotein receptor catabolism; regulation of low-density lipoprotein receptor degradation
Parent terms: is a regulation of protein catabolic process; is a regulation of receptor catabolic process
Regulates: regulates low-density lipoprotein particle receptor catabolic process
Child terms with annotated genes: negative regulation of low-density lipoprotein particle receptor catabolic process (1); positive regulation of low-density lipoprotein particle receptor catabolic process (1)
Aspect: biological process
Evidence codes: IEA electronic annotation

Genes annotated directly (1):
- MYLIP (myosin regulatory light chain interacting protein): involved in, IEA

Further genes annotated to more specific terms (2):
APOE, FURIN
